SETDB1 (part 3 of 4)
Homo sapiens, Harmonizome dataset ENCODE Transcription Factor Targets

SET domain, bifurcated 1. This gene encodes a histone methyltransferase which regulates histone methylation, gene silencing, and transcriptional repression. This gene has been identified as a target for treatment in Huntington Disease, given that gene silencing and transcription dysfunction likely play a role in the disease pathogenesis. Alternatively spliced transcript variants of this gene have been described.[provided by RefSeq, Jun 2011] (NCBI Entrez Gene Database, 9869)

Link: http://www.ncbi.nlm.nih.gov/gene/9869
Set type: transcription factor
Association: target gene-transcription factor associations by binding of transcription factor near transcription start site of gene
Measurement: transcription factor DNA-binding by ChIP-seq

Genes, continued:
MIR7-3, MIR7-3HG, MIR760, MIR762, MIR766, MIR769, MIR802, MIR9-3, MIR922, MIR92A1, MIR92B, MIR93, MIR933, MIRLET7BHG, MIRLET7I, MIS12, MIS18A, MIS18BP1, MISO1, MITD1, MITF, MIX23, MKKS, MKNK2, MKRN1,
MKRN3, MKS1, MKX, MLC1, MLF1, MLF2, MLH1, MLH3, MLIP, MLKL, MLLT10, MLLT10P1, MLLT11, MLLT6, MLST8, MLXIP, MLYCD, MMAA, MMAB, MMACHC, MMADHC, MME, MMGT1, MMP13, MMP17,
MMP25, MMP8, MMS19, MMS22L, MMUT, MNAT1, MND1, MNMIP1, MNS1, MOAP1, MOB1A, MOB1B, MOB4, MOBP, MOCOS, MOCS2, MOCS3, MOGAT2, MOGS, MOK, MON1A, MON1B, MON2, MORC2, MORC3,
MORF4L1, MORF4L2, MORN1, MORN2, MOS, MOSMO, MOSPD1, MOSPD2, MOSPD3, MPC1, MPC2, MPDU1, MPG, MPHOSPH10, MPHOSPH6, MPHOSPH8, MPLKIP, MPND, MPP1, MPP3, MPPE1, MPRIP, MPV17, MPV17L2, MPZL3,
MR1, MRAS, MRE11, MRM3, MROH6, MROH8, MRPL1, MRPL11, MRPL13, MRPL15, MRPL16, MRPL17, MRPL18, MRPL19, MRPL2, MRPL21, MRPL22, MRPL24, MRPL3, MRPL30, MRPL32, MRPL33, MRPL34, MRPL36, MRPL38,
MRPL39, MRPL4, MRPL40, MRPL42, MRPL44, MRPL45P2, MRPL46, MRPL47, MRPL48, MRPL49, MRPL50, MRPL51, MRPL52, MRPL53, MRPL54, MRPL57, MRPL9, MRPS10, MRPS11, MRPS12, MRPS14, MRPS15, MRPS16, MRPS17, MRPS18A,
MRPS18C, MRPS2, MRPS21, MRPS23, MRPS25, MRPS26, MRPS27, MRPS28, MRPS30, MRPS31, MRPS33, MRPS34, MRPS35, MRPS9, MRRF, MRS2, MRS2P2, MRTFA, MRTO4, MS4A10, MS4A3, MS4A6A, MSANTD2, MSANTD3, MSANTD4,
MSC, MSH2, MSH4, MSH6, MSI2, MSL2, MSL3B, MSMO1, MSRA, MSRB2, MSS51, MST1P2, MSTO1, MT1B, MT1IP, MT1X, MT2A, MTBP, MTCH2, MTDH, MTERF1, MTERF3, MTERF4, MTF2, MTFMT,
MTFP1, MTFR1, MTFR2, MTG1, MTG2, MTHFD1, MTHFD2, MTHFD2L, MTHFS, MTHFSD, MTIF2, MTIF3, MTM1, MTMR1, MTMR10, MTMR14, MTMR2, MTMR6, MTMR9, MTMR9LP, MTNAP1, MTOR, MTPN, MTR, MTRES1,
MTREX, MTRF1L, MTRFR, MTRNR2L1, MTRR, MTSS1, MTTP, MTX1, MTX2, MTX3, MUC12, MUC13, MUC20, MUL1, MUTYH, MVB12A, MVB12B, MVK, MXD1, MXRA7, MXRA8, MYBBP1A, MYBL1, MYC, MYCBP,
MYCBP2, MYCBPAP, MYCL, MYDGF, MYG1, MYH10, MYH11, MYH7B, MYH9, MYL12A, MYL4, MYL5, MYL6, MYLIP, MYLK3, MYNN, MYO16, MYO19, MYO1C, MYO1D, MYO1F, MYO1G, MYO1H, MYO3A, MYO5A,
MYO6, MYO9A, MYO9B, MYORG, MYOZ3, MYPOP, MYRF-AS1, MYRIP, MYSM1, MYZAP, MZF1, MZT1, MZT2A, MZT2B, N4BP2, N4BP2L2, N4BP3, NAA11, NAA15, NAA16, NAA25, NAA30, NAA35, NAA38, NAA40,
NAA50, NAA80, NAAA, NAB2, NABP1, NABP2, NACA, NADK2, NAE1, NAF1, NAGA, NAGK, NAGLU, NALF1, NANOS1, NANOS3, NANP, NAP1L1, NAP1L4, NAP1L5, NAPA, NAPEPLD, NAPG, NAPSA, NAPSB,
NARS1, NARS2, NASP, NAT1, NAT10, NAT9, NAXD, NAXE, NBAS, NBEAL1, NBN, NBPF1, NBPF10, NBPF15, NBPF3, NBR1, NBR2, NCAPD2, NCAPG, NCAPH, NCAPH2, NCEH1, NCK1, NCKAP1, NCKAP1L,
NCKAP5L, NCOA1, NCOA2, NCOA3, NCOA4, NCOA5, NCOA6, NCOA7, NCOR1, NCOR2, NCR1, NCR2, NCR3LG1, NCSTN, NDC1, NDC80, NDE1, NDEL1, NDFIP1, NDFIP2, NDRG1, NDRG3, NDST4, NDUFA1, NDUFA11,
NDUFA12, NDUFA2, NDUFA3, NDUFA5, NDUFA6, NDUFA7, NDUFA9, NDUFAB1, NDUFAF1, NDUFAF2, NDUFAF4, NDUFAF5, NDUFAF7, NDUFB1, NDUFB10, NDUFB11, NDUFB2, NDUFB3, NDUFB4, NDUFB5, NDUFB6, NDUFB7, NDUFB8, NDUFB9, NDUFC1,
NDUFC2, NDUFC2-KCTD14, NDUFS1, NDUFS2, NDUFS3, NDUFS4, NDUFS5, NDUFS6, NDUFS8, NDUFV3, NECAP1, NECAP2, NEDD1, NEDD4, NEDD4L, NEFH, NEFM, NEIL2, NEIL3, NEK1, NEK11, NEK2, NEK3, NEK4, NEK7,
NEK8, NEK9, NELFCD, NEMF, NEMP1, NEMP2, NES, NET1, NETO2, NEU1, NEU4, NEURL3, NEURL4, NF1, NF2, NFASC, NFAT5, NFATC2IP, NFE2L1, NFIA, NFIL3, NFIX, NFKB1, NFKBIB, NFKBIE,
NFKBIL1, NFS1, NFU1, NFX1, NFXL1, NFYA, NFYB, NFYC, NGDN, NGFR, NGLY1, NGRN, NHERF1, NHLH1, NHLRC1, NHLRC3, NHP2, NHSL1, NIBAN1, NIBAN3, NICN1, NIF3L1, NIFK, NIP7, NIPA2,
NIPAL1, NIPAL3, NIPBL, NIPSNAP1, NIPSNAP3A, NIPSNAP3B, NIT1, NKAP, NKAPD1, NKAPP1, NKD2, NKIRAS1, NKIRAS2, NKRF, NKTR, NKX3-2, NLE1, NLK, NLN, NLRP14, NMBR, NMD3, NME1, NME1-NME2, NME2,
NME3, NME4, NME6, NME7, NMI, NMNAT1, NMRAL1, NMRK1, NMT1, NMT2, NMU, NNAT, NNT, NOA1, NOAZFP, NOB1, NOC2L, NOC3L, NOCT, NOD1, NOD2, NOL10, NOL11, NOL12, NOL3,
NOL6, NOL7, NOL8, NOLC1, NONO, NOP10, NOP14, NOP14-AS1, NOP16, NOP2, NOP53, NOP9, NOPCHAP1, NOS3, NOSIP, NOTCH1, NOXRED1, NPAS4, NPAT, NPB, NPC1L1, NPFF, NPHP1, NPHP4, NPL,
NPLOC4, NPM1, NPM3, NPR3, NPRL2, NPRL3, NPTN, NQO1, NR0B2, NR1D1, NR1D2, NR1H2, NR1H3, NR2C1, NR2C2AP, NR2E1, NR2F1, NR2F6, NR3C2, NR4A3, NR6A1, NRAS, NRBF2, NRBP1, NRBP2,
NRDC, NRDE2, NRIP3, NRROS, NRSN2, NRTN, NSA2, NSD1, NSD3, NSL1, NSMAF, NSMCE1, NSMCE2, NSMCE4A, NSRP1, NSUN2, NSUN3, NSUN4, NSUN5, NT5C, NT5C1A, NT5C3A, NT5DC1, NT5DC3, NTAN1,
NTAQ1, NTMT1, NTN5, NTPCR, NTRK1, NUAK1, NUB1, NUBP1, NUBP2, NUBPL, NUCB1, NUCKS1, NUCLEOLIN, NUDC, NUDCD1, NUDCD2, NUDCD3, NUDT14, NUDT15, NUDT17, NUDT19, NUDT2, NUDT21, NUDT3, NUDT4,
NUDT4B, NUDT5, NUDT6, NUDT7, NUDT8, NUDT9, NUF2, NUFIP1, NUFIP2, NUMBL, NUP107, NUP133, NUP153, NUP155, NUP160, NUP188, NUP210, NUP214, NUP35, NUP37, NUP42, NUP43, NUP54, NUP58, NUP62,
NUP62CL, NUP85, NUP88, NUP93, NUP98, NUS1, NUSAP1, NUTF2, NVL, NXF1, NXPH3, NXPH4, NXT1, NXT2, OARD1, OAS3, OASL, OAT, OAZ1, OAZ3, OBI1, OBSL1, OCEL1, OCIAD1, ODAD1,
ODAD3, ODAD4, ODAPH, ODC1, ODR4, OFD1, OGA, OGDH, OGFOD1, OGG1, OGN, OGT, OIP5, OIP5-AS1, OLA1, OLFML2B, OLFML3, OLMALINC, OMA1, OOEP, OPA1, OPA3, OPHN1, OPN1LW, OPN3,
OR10H3, OR10H4, OR13F1, OR14C36, OR1F1, OR1J1, OR1K1, OR1L1, OR1L8, OR2A14, OR2A25, OR2A5, OR2AT4, OR2B11, OR2F2, OR2L13, OR2T1, OR2Z1, OR4C3, OR4K1, OR4K14, OR4K17, OR51E1, OR51I2, OR51T1,
OR52A1, OR52D1, OR52H1, OR52W1, OR56A5, OR5C1, OR6B1, OR6C3, OR7E156P, OR9G1, OR9G9, OR9Q1, OR9Q2, ORAI1, ORC1, ORC3, ORC4, ORC5, ORC6, ORM1, ORMDL1, ORMDL2, ORMDL3, OS9, OSBP,
OSBPL1A, OSBPL3, OSBPL6, OSBPL7, OSBPL8, OSBPL9, OSCP1, OSGEP, OSGEPL1, OSGIN2, OSMR, OSR2, OSTC, OSTF1, OSTM1, OTOP2, OTUD1, OTUD3, OTUD4, OTUD6B, OTUD7B, OTULIN, OTULINL, OTX1, OVCA2,
OXA1L, OXCT1, OXR1, OXSM, OXSR1, OXTR, P2RX1, P2RX4, P2RX5, P2RX5-TAX1BP3, P2RY1, P2RY11, P2RY4, P3H1, P3H3, P3H4, P4HA1, P4HB, P4HTM, PA2G4, PAAF1, PABIR1, PABIR3, PABPC1, PABPC1L,
PABPC4, PABPN1, PACC1, PACRG, PACRGL, PACS2, PACSIN1, PADI2, PADI6, PAF1, PAFAH1B2, PAGR1, PAICS, PAIP2, PAIP2B, PAK1, PAK1IP1, PAK2, PAK4, PALB2, PALM, PALM2AKAP2, PALM3, PALMD, PALS1,
PAN2, PANK1, PANK2, PANK3, PANX1, PAPOLA, PAPOLG, PAPSS2, PAQR3, PAQR9, PARD6A, PARD6B, PARK7, PARL, PARN, PARP12, PARP16, PARP2, PARP3, PARP4, PARP6, PARPBP, PATL1, PATZ1, PAXBP1,
PAXBP1-AS1, PAXX, PBLD, PBRM1, PBX3, PBXIP1, PC, PCBD2, PCBP1, PCBP1-AS1, PCBP2, PCCA, PCCB, PCDH17, PCDH9, PCDHGA1, PCDHGA11, PCDHGA3, PCDHGA9, PCDHGB1, PCDHGC3, PCED1A, PCED1B, PCF11, PCGF2,
PCGF5, PCIF1, PCLAF, PCM1, PCMT1, PCMTD1, PCNA, PCNA-AS1, PCNP, PCNT, PCNX1, PCNX3, PCNX4, PCOLCE, PCOLCE2, PCOTH, PCP4, PCP4L1, PCSK4, PCSK9, PCYOX1, PCYT1A, PCYT2, PDCD10, PDCD11,
PDCD2L, PDCD4, PDCD5, PDCD6, PDCD6IP, PDCD7, PDCL, PDCL3, PDE12, PDE1A, PDE3B, PDE4A, PDE6D, PDE7A, PDE7B, PDE9A, PDF, PDGFB, PDHA1, PDHB, PDHX, PDIA2, PDIA4, PDIA6, PDIK1L,
PDK1, PDLIM5, PDP2, PDS5A, PDS5B, PDSS1, PDSS2, PDXDC1, PDXP, PDYN, PDZD2, PDZD7, PDZD8, PDZRN3, PEAK1, PEBP1, PECAM1, PEDS1, PEDS1-UBE2V1, PEF1, PEG10, PELI1, PELP1, PEMT, PER2,
PER3, PERP, PET100, PET117, PEX1, PEX10, PEX11B, PEX12, PEX13, PEX14, PEX2, PEX3, PEX39, PEX6, PEX7, PFAS, PFDN1, PFDN2, PFDN4, PFKFB2, PFKFB4, PFKM, PFN4, PGAM1, PGAP2,
PGAP4, PGBD1, PGBD2, PGBD4, PGBP, PGD, PGGT1B, PGK1, PGLS, PGM2, PGM2L1, PGP, PGPEP1, PGPEP1L, PGRMC1, PGRMC2, PHACTR4, PHAF1, PHAX, PHB1, PHC3, PHETA2, PHF1, PHF10, PHF12,
PHF14, PHF20, PHF20L1, PHF21A, PHF23, PHF5A, PHF6, PHF8, PHGDH, PHIP, PHKB, PHKG2, PHLDA2, PHLDB3, PHLPP1, PHOSPHO2, PHOSPHO2-KLHL23, PHRF1, PHTF1, PHTF2, PI4K2A, PI4K2B, PI4KA, PI4KB, PIAS1,
PIAS3, PIAS4, PIBF1, PICALM, PICSAR, PIERCE1, PIF1, PIGA, PIGB, PIGC, PIGF, PIGH, PIGK, PIGL, PIGM, PIGP, PIGT, PIGU, PIGW, PIGX, PIGY, PIGZ, PIH1D1, PIH1D2, PIK3C3,
PIK3CA, PIK3CD-AS1, PIK3IP1, PIK3R1, PIK3R2, PIK3R3, PIKFYVE, PILRA, PILRB, PIM1, PIM2, PIM3, PIN4, PINX1, PIP4K2A, PIP4K2B, PIP4P1, PIP4P2, PIP5K1A, PIP5K1B, PIR, PISD, PITHD1, PITPNA, PITPNC1,
PITRM1, PITX3, PJA2, PJVK, PKD1, PKD1L2, PKD2L2, PKHD1L1, PKIB, PKLR, PKM, PKN1, PKN2, PKN3, PKNOX1, PKP3, PKP4, PLA2G12B, PLA2G15, PLA2G1B, PLA2G2A, PLA2G3, PLA2G4C, PLAA, PLAAT5,
PLAG1, PLAGL1, PLAT, PLAU, PLAUR, PLBD2, PLCB2, PLCXD1, PLD1, PLD3, PLD4, PLEKHA3, PLEKHA8, PLEKHA8P1, PLEKHB2, PLEKHF1, PLEKHF2, PLEKHG7, PLEKHH2, PLEKHM3, PLEKHN1, PLGRKT, PLIN3, PLK1, PLK2,
PLK3, PLK4, PLLP, PLOD2, PLOD3, PLPBP, PLPP5, PLPP6, PLPPR1, PLRG1, PLS1, PLSCR1, PLSCR3, PLTP, PM20D1, PMAIP1, PMEPA1, PMF1, PMF1-BGLAP, PMM1, PMM2, PMPCB, PMS1, PMS2, PMS2P1,
PMS2P3, PMS2P4, PMVK, PNISR, PNKD, PNKP, PNLDC1, PNLIPRP1, PNMA2, PNN, PNO1, PNOC, PNP, PNPLA4, PNPLA6, PNPLA8, PNPO, PNPT1, PNRC1, PNRC2, POC1B, POC1B-GALNT4, POC5, PODXL, PODXL2,
POFUT2, POFUT3, POGK, POGLUT2, POGLUT3, POLA1, POLA2, POLB, POLD1, POLD3, POLDIP2, POLDIP3, POLE, POLE2, POLE3, POLE4, POLG, POLG2, POLH, POLI, POLK, POLR1A, POLR1B, POLR1C, POLR1D,
POLR1E, POLR1F, POLR1G, POLR1H, POLR2A, POLR2B, POLR2D, POLR2E, POLR2F, POLR2G, POLR2H, POLR2I, POLR2J4, POLR2K, POLR2L, POLR2M, POLR3A, POLR3B, POLR3E, POLR3F, POLR3G, POLR3GL, POLR3H, POLR3K, POLRMT,
POM121, POM121C, POM121L2, POMP, POMT1, POP1, POP4, POP5, POP7, POPDC3, POR, POT1, POU2AF3, POU2F1, POU2F2, POU4F1, POU5F2, POU6F1, PPA2, PPARD, PPAT, PPBPP2, PPCDC, PPCS, PPFIA1,
PPHLN1, PPIA, PPIC, PPID, PPIE, PPIF, PPIG, PPIH, PPIL1, PPIL2, PPIL3, PPIL4, PPIL6, PPM1B, PPM1D, PPM1F, PPM1G, PPM1H, PPM1K, PPM1M, PPME1, PPOX, PPP1CB, PPP1R12A, PPP1R12B,
PPP1R12C, PPP1R13L, PPP1R14A, PPP1R15A, PPP1R15B, PPP1R2, PPP1R21, PPP1R26, PPP1R35, PPP1R37, PPP1R3B, PPP1R3D, PPP1R3E, PPP1R42, PPP1R8, PPP2CA, PPP2CB, PPP2R1A, PPP2R1B, PPP2R3B, PPP2R3C, PPP2R5A, PPP2R5B, PPP2R5C, PPP2R5D,
PPP2R5E, PPP3CA, PPP3CA-DT, PPP3CB, PPP3CC, PPP3R1, PPP4C, PPP4R1, PPP4R3A, PPP4R3B, PPP4R4, PPP5C, PPP6C, PPP6R1, PPP6R2, PPP6R3, PPRC1, PPT1, PPTC7, PPWD1, PRADC1, PRAF2, PRAME, PRC1, PRCC,
PRCP, PRDM1, PRDM10, PRDM10-DT, PRDM2, PRDM4, PRDX1, PRDX2, PRDX3, PRDX4, PRDX5, PRDX6, PRECSIT, PRELID1, PRELID3A, PRELID3B, PREP, PREPL, PRG1, PRH1-PRR4, PRICKLE4, PRIM1, PRIM2, PRIMPOL, PRKAA1,
PRKAB1, PRKAB2, PRKACA, PRKAR1A, PRKAR1B, PRKAR2A, PRKCA, PRKCB, PRKCE, PRKCI, PRKCQ, PRKCSH, PRKDC, PRKN, PRKRA, PRKRIP1, PRMT1, PRMT2, PRMT2IP, PRMT3, PRMT5, PRMT6, PRMT7, PRMT9, PROM1,
PROM2, PRORP, PRORSD1P, PROSER1, PROSER3, PRP4K, PRPF18, PRPF3, PRPF31, PRPF38A, PRPF38B, PRPF39, PRPF40A, PRPF6, PRPF8, PRPH, PRPH2, PRPS1, PRPSAP1, PRPSAP2, PRR11, PRR12, PRR13, PRR14L, PRRC1,
PRRC2C, PRRG2, PRSS22, PRSS30P, PRSS36, PRSS38, PRTFDC1, PRXL2A, PRXL2C, PSAP, PSAT1, PSCA, PSD, PSEN1, PSEN2, PSENEN, PSIP1, PSKH1, PSMA1, PSMA2, PSMA3, PSMA3-AS1, PSMA4, PSMA5, PSMA6,
PSMB1, PSMB2, PSMB4, PSMB5, PSMB6, PSMB7, PSMB8, PSMC1, PSMC3, PSMC4, PSMC5, PSMC6, PSMD1, PSMD11, PSMD12, PSMD13, PSMD14, PSMD3, PSMD4, PSMD5, PSMD6, PSMD7, PSMD9, PSME1, PSME2,
PSME3, PSME3IP1, PSMG1, PSMG3, PSPC1, PSPH, PSPN, PTAR1, PTBP3, PTCD1, PTCD2, PTCD3, PTDSS1, PTDSS2, PTEN, PTENP1, PTER, PTGER1, PTGER3, PTGER4, PTGES, PTGES2, PTGES3, PTGFRN, PTGIR,
PTGR1, PTGR2, PTGS2, PTH2, PTK2, PTK2B, PTMA, PTMS, PTN, PTOV1, PTP4A1, PTP4A2, PTPDC1, PTPMT1, PTPN1, PTPN11, PTPN12, PTPN18, PTPN2, PTPN23, PTPN4, PTPN6, PTPN9, PTPRN, PTRH1,
PTRH2, PTRHD1, PTS, PTTG1, PTTG1IP, PTTG3P, PUDP, PUF60, PUM1, PUM3, PURB, PURG, PUS10, PUS7, PUS7L, PVT1, PWP1, PWP2, PWWP2A, PXMP2, PXMP4, PXN, PXT1, PYCARD, PYCR2,
PYDC1, PYGL, PYM1, PYROXD1, PYROXD2, QDPR, QKI, QNG1, QPCTL, QPRT, QRFPR, QRICH1, QRSL1, QSER1, QTMAN, QTRT1, QTRT2, R3HCC1L, R3HDM1, RAB10, RAB11A, RAB11FIP1, RAB11FIP3, RAB11FIP5, RAB12,
RAB14, RAB18, RAB1A, RAB21, RAB23, RAB28, RAB29, RAB2A, RAB2B, RAB30, RAB31, RAB32, RAB33A, RAB33B, RAB34, RAB35, RAB3A, RAB3B, RAB3GAP2, RAB3IP, RAB42, RAB43, RAB4A, RAB4B, RAB4B-EGLN2,
RAB5A, RAB5B, RAB5C, RAB5IF, RAB6A, RAB7A, RAB8A, RAB8B, RABAC1, RABEP1, RABEP2, RABEPK, RABGAP1, RABGAP1L, RABGEF1, RABGGTA, RABGGTB, RABIF, RABL3, RAC1, RAC2, RACGAP1, RAD1, RAD17, RAD21,
RAD21-AS1, RAD23A, RAD23B, RAD50, RAD51, RAD51AP1, RAD51AP2, RAD51B, RAD51C, RAD52, RAD54B, RAD54L, RAD9A, RAD9B, RAE1, RAET1K, RAF1, RAI14, RALA, RALBP1, RALGAPA1, RALGAPB, RALGPS1, RALGPS2, RALY,
RAMAC, RAN, RANBP1, RANBP10, RANBP17, RANBP2, RANBP3, RANBP6, RANBP9, RANGAP1, RAP1A, RAP1B, RAP1GDS1, RAP2A, RAP2B, RAP2C, RAPGEF3, RAPGEF6, RARS1, RARS2, RASA1, RASA2, RASAL2, RASGEF1B, RASIP1,
RASL11A, RASL11B, RASSF3, RASSF6, RAVER1, RB1, RB1CC1, RBAK, RBAK-RBAKDN, RBBP4, RBBP5, RBBP6, RBBP8, RBBP8NL, RBCK1, RBIS, RBKS, RBL1, RBL2, RBM10, RBM11, RBM12, RBM12B, RBM12B-AS1, RBM14,
RBM14-RBM4, RBM15, RBM15B, RBM17, RBM18, RBM20, RBM23, RBM25, RBM26, RBM26-AS1, RBM27, RBM3, RBM33, RBM34, RBM39, RBM4, RBM42, RBM43, RBM45, RBM48, RBM4B, RBM5, RBM6, RBM7, RBM8A,
RBMS2, RBMX, RBMXL1, RBP7, RBPJ, RBPMS2, RBSN, RBX1, RC3H2, RCAN1, RCAN3, RCAN3AS, RCC1, RCC1L, RCC2, RCCD1, RCE1, RCHY1, RCN2, RCOR3, RDH13, RDM1, RECQL, RECQL4, RECQL5,
REEP2, REEP3, REEP5, REEP6, REL, RELB, RELL1, RELN, REM1, REPIN1, REPS1, RER1, RERE, RESF1, REST, RETREG1, RETREG2, RETREG3, RETSAT, REV1, REV3L, REX1BD, REXO1, REXO2, REXO4,
RFC1, RFC2, RFC3, RFC4, RFESD, RFFL, RFK, RFLNA, RFTN2, RFWD3, RFX1, RFX2, RFX3, RFX7, RFXANK, RGCC, RGL1, RGL2, RGMA, RGS10, RGS16, RGS17, RGS2, RGS5, RGS6,
RGS9BP, RHBDD1, RHBDD2, RHBDD3, RHBG, RHEB, RHNO1, RHOA, RHOBTB2, RHOF, RHOJ, RHOQ, RHOT1, RHOT2, RHPN1-AS1, RIBC1, RIBC2, RIC1, RIC8B, RICTOR, RIDA, RIF1, RIGI, RILP, RILPL1,
RILPL2, RIMOC1, RIMS4, RIN1, RIN3, RINT1, RIOK1, RIOK2, RIOK3, RIOX1, RIPK2, RIPOR1, RIPOR3, RIT1, RITA1, RLF, RLIG1, RLIM, RLN3, RMC1, RMDN1, RMDN3, RMI1, RMND1, RMP64,
RMRP, RNASE1, RNASE6, RNASEH1, RNASEH2A, RNASEH2C, RNASEK, RNASEK-C17orf49, RNASEL, RNASET2, RND1, RND3, RNF10, RNF103, RNF11, RNF111, RNF113A, RNF114, RNF121, RNF122, RNF125, RNF126, RNF13, RNF130, RNF135,
RNF138, RNF139, RNF141, RNF145, RNF146, RNF149, RNF167, RNF169, RNF170, RNF181, RNF183, RNF185, RNF187, RNF19A, RNF19B, RNF2, RNF20, RNF216, RNF216P1, RNF217-AS1, RNF24, RNF31, RNF32, RNF32-DT, RNF34,
RNF38, RNF4, RNF40, RNF41, RNF43, RNF6, RNF7, RNF8, RNFT1, RNFT2, RNGTT, RNMT, RNPEP, RNPS1, RNU11, RNU12, RNU4ATAC, RNU6ATAC, RO60, ROBO3, ROCK1, ROCK1P1, ROGDI, ROMO1, ROPN1L,
ROR2, RP9P, RPA2, RPAIN, RPAP1, RPAP2, RPAP3, RPE, RPF1, RPF2, RPGR, RPGRIP1L, RPH3AL, RPIA, RPL10, RPL10A, RPL11, RPL13, RPL14, RPL15, RPL17, RPL17-C18orf32, RPL18, RPL18A, RPL21,
RPL21P28, RPL22L1, RPL23A, RPL24, RPL26, RPL26L1, RPL27, RPL27A, RPL3, RPL30, RPL31, RPL32, RPL32P3, RPL34, RPL35A, RPL36, RPL36A, RPL36A-HNRNPH2, RPL36AL, RPL37, RPL37A, RPL38, RPL39, RPL39L, RPL4,
RPL41, RPL5, RPL6, RPL7L1, RPL8, RPL9, RPLP0, RPN1, RPN2, RPP14, RPP25, RPP30, RPP38, RPP38-DT, RPP40, RPPH1, RPRD1A, RPRD1B, RPRD2, RPS10, RPS10-NUDT3, RPS12, RPS13, RPS14, RPS15A,
RPS16, RPS19, RPS19BP1, RPS20, RPS24, RPS25, RPS26, RPS27, RPS27L, RPS28, RPS29, RPS3, RPS3A, RPS4X, RPS5, RPS6, RPS6KA3, RPS6KA5, RPS6KB1, RPS6KB2, RPS6KC1, RPS7, RPS7P5, RPS8, RPS9,
RPSA, RPSA2, RPUSD1, RPUSD2, RPUSD3, RPUSD4, RRAD, RRAGA, RRAGB, RRAGC, RRAS, RRBP1, RREB1, RRM1, RRM2, RRM2B, RRN3, RRP1, RRP15, RRP1B, RRP8, RRP9, RRS1, RSAD1, RSBN1,
RSBN1L, RSF1, RSKR, RSL1D1, RSL24D1, RSPH3, RSPO1, RSPO2, RSPRY1, RSRC1, RSRC2, RSRP1, RSU1, RTBDN, RTCA, RTEL1, RTEL1-TNFRSF6B, RTF1, RTF2, RTKN2, RTL10, RTL5, RTL6, RTL8A, RTL8B,
RTL8C, RTN2, RTN3, RTN4, RTN4IP1, RTN4RL2, RTP2, RTTN, RUBCN, RUFY2, RUFY3, RUNDC3B, RUNX1, RUSC1-AS1, RUSC2, RUSF1, RUVBL1, RUVBL2, RWDD1, RWDD2B, RWDD3, RWDD4, RXFP4, RXYLT1, RYBP,
S100A1, S100A13, S100A16, S100A2, S100A4, S100A5, S100A9, S100B, S100P, S100PBP, S100Z, S1PR1, SAAL1, SAC3D1, SACK1A, SACK1D, SACK1G, SACM1L, SAE1, SAFB, SAFB2, SAGE1, SALL4, SAMD10, SAMD13,
SAMD15, SAMD4A, SAMD4B, SAMD8, SAMHD1, SAMTOR, SANBR, SAP130, SAP18, SAP30, SAP30BP, SAR1A, SAR1B, SARAF, SARM1, SARNP, SARS2, SASS6, SAT1, SATL1, SAV1, SAXO4, SAXO6, SAYSD1, SBF2,
SBK3, SCAF1, SCAF11, SCAF4, SCAF8, SCAI, SCAMP1, SCAMP3, SCAMP5, SCAND1, SCAND3, SCAP, SCARB1, SCARNA16, SCARNA2, SCARNA27, SCCPDH, SCD, SCD5, SCFD1, SCFD2, SCG5, SCGB1A1, SCGB1C1, SCGB1D1,
SCLT1, SCLY, SCMH1, SCML1, SCN4A, SCN4B, SCN8A, SCN9A, SCNM1, SCO2, SCRIB, SCRN1, SCRN2, SCRN3, SCRT2, SCT, SCUBE3, SCYL2, SCYL3, SDAD1, SDCBP, SDCBP2, SDCCAG8, SDE2, SDF2,
SDF2L1, SDF4, SDHA, SDHAF1, SDHAF2, SDHAF3, SDHAF4, SDHB, SDHC, SDHD, SDR39U1, SDSL, SEC11A, SEC11C, SEC13, SEC14L1, SEC16A, SEC22A, SEC22B, SEC22C, SEC23B, SEC23IP, SEC24A, SEC24B, SEC24B-AS1,
SEC24D, SEC31A, SEC61A1, SEC61A2, SEC61B, SEC62, SEC63, SECISBP2, SECISBP2L, SECTM1, SEH1L, SEL1L, SELENBP1, SELENOF, SELENOH, SELENOI, SELENOK, SELENOM, SELENOO, SELENOT, SELENOW, SEM1, SEMA3A, SEMA3G, SEMA4B,
SEMA6C, SEMA7A, SENP1, SENP2, SENP3, SENP3-EIF4A1, SENP6, SENP7, SEPHS2, SEPSECS, SEPT5-GP1BB, SEPTIN1, SEPTIN11, SEPTIN2, SEPTIN6, SEPTIN7, SEPTIN7P2, SEPTIN7P9, SEPTIN9, SERAC1, SERBP1, SERF2, SERF2-C15ORF63, SERGEF, SERHL2,
SERINC1, SERINC2, SERINC3, SERINC4, SERINC5, SERP1, SERPINB1, SERPINB6, SERPINC1, SERPINI1, SERTAD1, SERTAD3, SESN1, SESN3, SET, SETD1B, SETD2, SETD3, SETD4, SETD5, SETD6, SETD7, SETD9, SETDB1, SETDB2,
SETMAR, SF3A3, SF3B1, SF3B3, SF3B4, SF3B5, SF3B6, SFI1, SFMBT2, SFN, SFPQ, SFR1, SFSWAP, SFT2D1, SFT2D2, SFT2D3, SFTPB, SFXN2, SFXN3, SFXN4, SGCE, SGF29, SGMS1, SGO1, SGO2,
SGPL1, SGPP1, SGSM1, SGSM3, SGTA, SGTB, SH2B1, SH2B2, SH2D3A, SH2D4B, SH2D6, SH3BGR, SH3BP2, SH3BP4, SH3GL1, SH3GL3, SH3GLB1, SH3KBP1, SH3RF1, SH3YL1, SHB, SHBG, SHC1, SHC2, SHC3,
SHCBP1, SHISA5, SHISAL2A, SHKBP1, SHMT1, SHMT2, SHOC2, SHOX2, SHPRH, SHTN1, SIAH1, SIAH2, SIDT2, SIGIRR, SIGLEC6, SIGMAR1, SIK1, SIK3, SIKE1, SIL1, SIN3A, SINHCAF, SIPA1L3, SIRAL1, SIRAL2,
SIRPB1, SIRT1, SIRT2, SIRT3, SIRT4, SIRT5, SIRT6, SIVA1, SIX1, SIX4, SKA1, SKA2, SKA3, SKAP2, SKI, SKIC3, SKIC8, SKIDA1, SKIL, SKOR1, SKP1, SKP2, SLBP, SLC10A4, SLC10A7
